propafenone
Homo sapiens, DrugCentral

Targets (30):
- HTR6 (5-hydroxytryptamine receptor 6): pKi 6.063; gpcr
- ABCB1 (ATP binding cassette subfamily B member 1): pED50 7.056; transporter
- KCNJ11 (potassium inwardly rectifying channel subfamily J member 11): pIC50 5.66; ion channel
- AOX1 (aldehyde oxidase 1): pIC50 5.602; enzyme
- SCN3B (sodium voltage-gated channel beta subunit 3): ion channel
- HTR2B (5-hydroxytryptamine receptor 2B): pKi 7.237; gpcr
- ABCC9 (ATP binding cassette subfamily C member 9): pIC50 5.66; ion channel
- KCNH2 (potassium voltage-gated channel subfamily H member 2): pIC50 6.097; ion channel
- KCNK3 (potassium two pore domain channel subfamily K member 3): pIC50 5.29; ion channel
- SCN4B (sodium voltage-gated channel beta subunit 4): ion channel
- ADRB2 (adrenoceptor beta 2): antagonist; pKi 7.444; gpcr
- ADRA1D (adrenoceptor alpha 1D): pKi 5.604; gpcr
- HCN4 (hyperpolarization activated cyclic nucleotide gated potassium channel 4): pIC50 4.845; ion channel
- HTR2C (5-hydroxytryptamine receptor 2C): pKi 6.697; gpcr
- KCNK2 (potassium two pore domain channel subfamily K member 2): pIC50 5.12; ion channel
- SLC22A1 (solute carrier family 22 member 1): pIC50 4.95; transporter
- CYP2D6 (cytochrome P450 family 2 subfamily D member 6 (gene/pseudogene)): pIC50 5.337; enzyme
- SLC22A2 (solute carrier family 22 member 2): pIC50 4.602; transporter
- SCN1B (sodium voltage-gated channel beta subunit 1): ion channel
- ADRB1 (adrenoceptor beta 1): antagonist; mechanism of action; pKi 6.688; gpcr
- SCN2B (sodium voltage-gated channel beta subunit 2): ion channel
- CYP1A2 (cytochrome P450 family 1 subfamily A member 2): pIC50 5.483; enzyme
- ADRB3 (adrenoceptor beta 3): pKi 6.498; gpcr
- SLC6A3 (solute carrier family 6 member 3): pKi 5.829; transporter
- HTR2A (5-hydroxytryptamine receptor 2A): pKi 6.728; gpcr
- KCNA5 (potassium voltage-gated channel subfamily A member 5): blocker; pIC50 4.4; ion channel
- HTR1A (5-hydroxytryptamine receptor 1A): pKi 6.029; gpcr
- SLC6A2 (solute carrier family 6 member 2): pKi 5.524; transporter
- SCN5A (sodium voltage-gated channel alpha subunit 5): blocker; mechanism of action; pIC50 5.48; ion channel
- SIGMAR1 (sigma receptor chaperone 1): pKi 5.96; membrane receptor
